Malignant Cystosarcoma Phyllodes
Homo sapiens, DisGeNET, all sources

UMLS: C0600066
Class: Neoplastic Process

Score 0.3 or more (5):
- FLNA (filamin A)
- RARA (retinoic acid receptor alpha)
- KMT2D (lysine methyltransferase 2D)
- MED12 (mediator complex subunit 12)
- SETD2 (SET domain containing 2, histone lysine methyltransferase)

Score below 0.1, mostly text-mined (11):
- CDK4 (cyclin dependent kinase 4)
- MDM2 (MDM2 proto-oncogene)
- TP53 (tumor protein p53)
- CCR5 (C-C motif chemokine receptor 5)
- KIT (KIT proto-oncogene, receptor tyrosine kinase)
- RPE65 (retinoid isomerohydrolase RPE65)
- CCL5 (C-C motif chemokine ligand 5)
- CCL18 (C-C motif chemokine ligand 18)
- UVRAG (UV radiation resistance associated)
- TP63 (tumor protein p63)
- CKAP4 (cytoskeleton associated protein 4)
